glutathione peroxidase activity
Aspergillus nidulans FGSC A4, Gene Ontology annotations

Catalysis of the reaction: 2 glutathione + H2O2 = oxidized glutathione + 2 H2O.

Identifier: GO:0004602
Parent terms: is a peroxidase activity
Aspect: molecular function
Evidence codes: IBA biological aspect of ancestor; IDA direct assay; IEA electronic annotation

Genes annotated directly (4):
- ANIA_04215 (glutaredoxin): enables, IEA
- ANIA_06024 (protein gstB): enables, IDA PMID:19171936
- ANIA_00629 (glutathione S-transferase): enables, IEA
- ANIA_03849 (putative 2-hydroxychromene-2-carboxylate isomerase): enables, IBA; IEA

Genes annotated directly: enables, IBA (4):
- ANIA_02846 (protein gpxA)
- ANIA_03298 (putative DSBA family oxidoreductase)
- ANIA_06158 (MAPEG family protein)
- ANIA_06936 (2-hydroxychromene-2-carboxylate isomerase)
